# cell migration in hindbrain

Organism: Macaca mulatta
Source: Gene Ontology annotations
Aspect: biological process
Evidence codes: IEA electronic annotation

The orderly movement of a cell that will reside in the hindbrain.

Genes annotated directly (1):
- SEMA4C (semaphorin 4C): involved in, IEA

Further genes annotated to more specific terms (2):
ARL13B, TTBK2

Identifier: GO:0021535
Parent terms: is a cell migration; part of hindbrain development
Child terms with annotated genes: hindbrain radial glia guided cell migration (1); hindbrain tangential cell migration (1)
